Organism: Homo sapiens
Source: miEAA, miRTarBase mature

microRNAs (1):
hsa-miR-335-5p

microRNA set: RNU4-8P
